threonine deaminase activity
Xenopus laevis, Gene Ontology annotations

Catalysis of the reaction: L-threonine = 2-oxobutanoate + NH4.

Identifier: GO:0004794
Synonyms: L-threonine ammonia-lyase (2-oxobutanoate-forming); L-threonine ammonia-lyase activity; L-threonine deaminase activity; L-threonine dehydratase activity; threonine dehydrase activity
Parent terms: is a ammonia-lyase activity
Aspect: molecular function
Evidence codes: IEA electronic annotation

Genes annotated directly (3):
- sds.L (serine dehydratase L homeolog): enables, IEA
- sdsl.S (serine dehydratase like S homeolog): enables, IEA
- sds.S (serine dehydratase S homeolog): enables, IEA
